(2E,6E)-farnesyl diphosphate synthase activity
Caenorhabditis elegans, Gene Ontology annotations

Catalysis of the reaction: (2E)-geranyl diphosphate + isopentenyl diphosphate = (2E,6E)-farnesyl diphosphate + diphosphate.

Identifier: GO:0004337
Synonyms: farnesyl diphosphate synthase activity; farnesyl pyrophosphate synthetase activity; farnesyl-diphosphate synthase activity; geranyltranstransferase activity
Parent terms: is a prenyl diphosphate synthase activity
Aspect: molecular function
Evidence codes: IBA biological aspect of ancestor

Genes annotated directly (1):
- fdps-1 (Farnesyl pyrophosphate synthase): enables, IBA
